# ribosomal protein S6 kinase activity

Organism: Candida albicans SC5314
Source: Gene Ontology annotations
Aspect: molecular function
Evidence codes: IEA electronic annotation

Catalysis of the reaction: ribosomal protein S6 + ATP = ribosomal protein S6 phosphate + ATP.

Genes annotated directly (1):
- CAALFM_C106360WA (putative protein kinase): enables, IEA

Identifier: GO:0004711
Parent terms: is a protein serine/threonine kinase activity
